CDRT4
Homo sapiens, miEAA, miRTarBase mature

microRNAs (3):
hsa-miR-335-5p hsa-miR-125b-5p hsa-miR-124-3p
